PD226125
Homo sapiens, Probes & Drugs

Targets (7):
- ALDH1A1 (aldehyde dehydrogenase 1 family member A1): biochemical pActivity 5.0
- FTL (ferritin light chain): biochemical pActivity 5.3
- KMT2A (lysine methyltransferase 2A): biochemical pActivity 5.1
- MAPT (microtubule associated protein tau): biochemical pActivity 4.9
- MEN1 (menin 1): biochemical pActivity 5.1
- NPSR1 (neuropeptide S receptor 1): biochemical pActivity 5.0
- RORC (RAR related orphan receptor C): biochemical pActivity 5.28
